Organism: Mus musculus
Source: RegNetwork

Targets (4):
Mzf1, Nfe2, Nkd2, Zfp513

Regulator: Zscan2 (zinc finger and SCAN domain containing 2)
